Organism: Homo sapiens
Source: DIANA-TarBase v9

Targets supported by HITS-CLIP (5):
SPTBN1 LCP1 PRPF19 LTA4H ARL4C

microRNA: hsa-miR-4726-5p
